neurofilament cytoskeleton
Homo sapiens, Gene Ontology annotations

Intermediate filament cytoskeletal structure that is made up of neurofilaments. Neurofilaments are specialized intermediate filaments found in neurons.

Identifier: GO:0060053
Parent terms: is a intermediate filament cytoskeleton
Aspect: cellular component
Evidence codes: IBA biological aspect of ancestor; IDA direct assay; IEA electronic annotation; TAS traceable author statement

Genes annotated directly (3):
- NAV2 (neuron navigator 2): located in, IDA PMID:18726912
- NDEL1 (nudE neurodevelopment protein 1 like 1): located in, IEA
- SYNM (synemin): is active in, IBA | located in, TAS PMID:14552890; IEA
